Organism: Drosophila melanogaster
Source: Alliance of Genome Resources curated wild-type expression

Genes expressed here (5):
- caps (capricious): (embryonic stage, in situ reporter) PMID:9641918; (embryonic stage, RNA in situ) PMID:9641918
- side-IV (sidestep IV): (embryonic stage 14, RNA in situ) PMID:28829740
- Ip6k (Inositol hexakisphosphate kinase): (third instar larval stage, in situ reporter)
- rost (rolling stone): (embryonic stage 15, in situ reporter) PMID:9230076; (embryonic stage 16, in situ reporter) PMID:9230076
- shakB (shaking B): (embryonic stage 14, RNA in situ) PMID:10079511

Further genes annotated to more specific terms (4):
mtSSB, nau, Ptx1, Tl

Structure: muscle cell of ventral oblique muscle 5
Any muscle cell (FBbt:00005074) that is part of some ventral oblique muscle 5 (FBbt:00058448).
Identifier: FBbt:00000621
Synonyms: muscle cell of A1-7 ventral oblique muscle 5; muscle cell of abdominal ventral oblique muscle 5; muscle cell of muscle 16; muscle cell of muscle 16 - ventral external oblique; muscle cell of ventral external oblique 5; veo5 cell
Parent terms: is a intersegmental muscle cell; is a A1-7 ventral oblique muscle cell; part of ventral oblique muscle 5
Child terms with annotated genes: muscle cell of abdominal 1 ventral oblique muscle 5 (3); muscle cell of abdominal 2 ventral oblique muscle 5 (1); muscle cell of abdominal 7 ventral oblique muscle 5 (3)
